# mmu-miR-6399

Organism: Mus musculus
Source: DIANA-TarBase v9

Targets supported by HITS-CLIP (2):
- Celf1 (CUGBP, Elav-like family member 1)
- Capza2 (capping actin protein of muscle Z-line subunit alpha 2)
